Lysosome: Vacuolar ATPase
Caenorhabditis elegans, WormCat

Genes (22):
spe-5, unc-32, vha-1, vha-10, vha-11, vha-12, vha-13, vha-14, vha-15, vha-16, vha-17, vha-18, vha-19, vha-2, vha-20, vha-3, vha-4, vha-5, vha-6, vha-7, vha-8, vha-9
